# familial isolated hypoparathyroidism

Organism: Mus musculus
Source: Alliance of Genome Resources disease annotations
Evidence codes: IEA electronic annotation

A hypoparathyroidism characterized by by abnormal calcium metabolism causing hypocalcemia due to insufficient serum levels of bioactive parathormone (PTH), without other endocrine disorders or developmental defects.

Associated genes (1):
- Pth (parathyroid hormone): implicated via orthology, IEA based on PTH (Hsa)

Further genes annotated to more specific terms (1):
Gcm2

Identifier: DOID:0111387
Synonyms: FIH
Parent terms: is a hypoparathyroidism
Child terms with annotated genes: familial isolated hypoparathyroidism 1 (1); familial isolated hypoparathyroidism 2 (1)
